Organism: Sus scrofa
Source: Gene Ontology annotations
Aspect: biological process
Evidence codes: IDA direct assay; IEA electronic annotation; ISS sequence or structural similarity

Genes annotated directly (5):
- ACE (angiotensin I converting enzyme): involved in, IDA PMID:4962200; IEA
- CTSH (cathepsin H): involved in, ISS; IEA
- ECE1 (endothelin converting enzyme 1): involved in, IEA
- MME (membrane metalloendopeptidase): involved in, ISS
- XPNPEP1 (X-prolyl aminopeptidase 1): involved in, IEA

GO term: bradykinin catabolic process
The chemical reactions and pathways resulting in the breakdown of the peptide bradykinin.
Identifier: GO:0010815
Parent terms: is a catabolic process
